receptor signaling protein tyrosine kinase activator activity
Danio rerio, Gene Ontology annotations

Binds to and increases the activity of a receptor signaling protein tyrosine kinase.

Identifier: GO:0030298
Synonyms: receptor signalling protein tyrosine kinase activator activity
Parent terms: is a protein tyrosine kinase activator activity
Aspect: molecular function
Evidence codes: IBA biological aspect of ancestor; IDA direct assay; IEA electronic annotation

Genes annotated directly (3):
- alkal1 (ALK and LTK ligand 1): enables, IDA PMID:29078341; IDA PMID:29317532; IEA; IBA
- alkal2a (ALK and LTK ligand 2a): enables, IEA
- alkal2b (ALK and LTK ligand 2b): enables, IDA PMID:29078341; IDA PMID:29317532; IEA; IBA
